posterior endoderm derivative
Drosophila melanogaster, Alliance of Genome Resources curated wild-type expression

Any anatomical entity (FBbt:10000000) that develops from some posterior endoderm (FBbt:00005560).

Identifier: FBbt:00025995
Parent terms: is a endodermal derivative
Child terms with annotated genes: posterior adult midgut progenitor (2); embryonic/larval posterior midgut (91); embryonic/larval copper cell (19); copper cell primordium (2); midgut interstitial cell primordium (6); posterior fused midgut primordium (1); embryonic primordium of adult posterior midgut (3); posterior midgut primordium (1242)
Further genes annotated only to more specific terms: 1322

Genes expressed here (1):
- Fs(2)Ket (Female sterile (2) Ketel): (embryonic stage 8, RNA in situ) PMID:11102382; (embryonic stage 6, RNA in situ) PMID:11102382; 9 more
